Transcription factor: ARID5A (AT-rich interaction domain 5A)
Species: Homo sapiens
Database: ChEA3 tissue library, ovary
Content: genes co-expressed with the factor in samples of this tissue

Co-expressed genes (300):
PPP6R1, RP11-529H20.3, ABC7-481722F1.1, MTCYBP11, RP11-292B8.2, RP11-497J7.2, SPMIP9, AC079781.8, IPPKP1, DNM1P30, OR11Q1P, LMAN1L, RP11-349A22.2, RP1-20N18.4, RP11-440I14.4, PES1P1, RABEPKP1, RP11-96L14.8, IGSF21, OR4K3, GS1-388B5.4, RPS4XP4, RP11-475I24.7, RP11-545A16.3, NEU2,
CHRNA3, OR8A2P, RP11-528A10.1, OR5L1, PSMC1P6, ABCD1P4, FCER2, MTCO1P54, ARL2BPP3, RP11-12M9.3, AC017104.4, TRGV9, KRT19P3, RP11-640N20.6, OPN1MW, DUX4L34, RP4-614C10.5, ANKRD54P1, UBE2QL1, RPL19P20, ASS1P4, AC125238.3, OR6N1, RP11-74E24.2, RP11-298C3.2,
RP11-30M20.1, KCNK16, POLR2J4, RP11-1166P10.6, RP11-261C10.7, RBPMS2P1, ACP7, PPP1R26P4, EIF4BP8, BNIP3P20, RCC2P5, CACNG2, FKBP4P7, RP11-356O24.1, RP11-345J4.3, TUBBP6, KLK2, LRIT2, UNGP3, TMEM74B, RP5-988G15.1, RP11-434I12.5, RP11-109P14.2, ERICH4, PABPC1P13,
AC004899.3, DLGAP4, FAM186B, TPT1P12, ARHGAP36, RNF113B, IL40, H2BC16P, TSGA10IP, HSPB9, CTD-2550O8.7, PLN, SLC25A1P3, AC020983.5, CEACAMP11, RP11-402P6.9, TSPY5P, FAM222A, IGKV1D-12, ZGPAT, MAPK14, MAPK8IP2, TRIM56, GRIN1, TPRN,
NACA2, HSDL1, CTRB2, BRINP1, NLK, RP11-167N4.5, INKA2, C5AR2, PSAT1P4, MICOS10-NBL1, MRPL9P1, GS1-590J6.2, AC000077.2, AC068491.3, FAM234A, ST3GAL1P1, ADH5P3, RPL26P19, RP11-347C12.3, RP11-820K3.2, RBM8B, CDH26, YBX1P4, AMZ2P1, RP11-552J9.14,
HSFX2, ZKSCAN7, LARP1BP2, AC090283.3, RP11-434D2.9, HRH2, FTLP10, CTD-2027I19.2, PPARGC1B, A4GALT, RP11-638L3.4, LTO1, BLACE, PKD2, PPFIBP2, LPAR5, PCGF6, RPL7P22, OR1F12P, PRR9, EIF4A2P5, NARS1P2, PRAMENP, TMIE, NOTO,
SLC25A44, CTB-60B18.23, ZBTB4, CH17-125A10.1, CD300LG, RPGR, FAM24A, RP4-791K14.2, HEXIM1, METRNL, RAB15, OR8B3, PROKR1, RP11-128B16.5, TMBIM7P, RP11-76E16.2, CCNB3P1, TRADD, HAND2, AC002985.3, NANOGP7, CH17-60O17.7, RP11-542C16.2, TAAR8, DAGLA,
OR4A21P, DNAAF6, ST8SIA3, HOXC4, PRSS40A, RP11-56P9.8, AC136289.1, TRIM26, RP11-10D7.5, MAP3K11, IQCE, RP11-341D18.6, CAPN15, HEYL, PPIAP13, RP11-402L1.12, RAD54L2, BRD7P6, BEND3P3, ALG1L2, SHH, RAB5B, AP1B1, AC064836.3, RP3-382I10.3,
FEZ1, RPL5P1, IGSF1, SMIM31, FMN1, IGKV2OR22-4, LYPLA2P2, RP11-164C12.1, RP11-390K5.1, CDCP2, FOXA1, WDR31, ZNF677, OR9G9, AUH, DDX3P3, CNPY4, TCIRG1, RP3-359N14.1, RP11-644F5.15, FAM163A, GARIN5A, RP11-214N16.2, REG4, KCNRG,
ZSWIM7, RP11-86K22.1, KRT18P16, ALOXE3, PLA2G7, OR4F16, OR4F29, CCL15, TNR, RP11-56P9.10, PRUNE1P1, ETV7, DOCK8-AS1, C22orf15, RP11-561C5.4, AGAP13P, CRX, RNFT2, BCAT2, CAMK2B, TMEM191B, CTD-2542C24.2, FBXO46, AC037459.4, ARMC3,
RP11-81A22.5, TIGD3, ELAVL3, LRRC25, EPHA6, ABC7-42418200C9.1, CEACAM19, PARVG, SOST, ARHGAP27, COMMD5, AL353662.1, TBXAS1, RP11-73M18.11, CALHM2, SYBU, RPL34P26, TNIP1, NMUR1, MGC2752, SALL4P2, AC068044.1, IQSEC3, PHLDB3, GAPDHP62,
CERKL, RLN1, RP11-798K23.3, HOXC6, CENPB, CLEC11A, CLTCL1, CHD3, R3HCC1, FRMD3, FOXD4L6, SHC1P2, BTNL3, RP11-753B7.2, CCDC157, SLC35E2A, LHX5, AC006014.8, RP11-54D18.2, MOGAT3, LEMD3, CATIP, TMEM86A, TMEM231, SIAE
